antigen receptor-mediated signaling pathway
Mus musculus, Gene Ontology annotations

The series of molecular signals initiated by the cross-linking of an antigen receptor on a B or T cell.

Identifier: GO:0050851
Synonyms: antigen receptor-mediated signalling pathway
Parent terms: is a immune response-activating cell surface receptor signaling pathway
Child terms with annotated genes: T cell receptor signaling pathway (120); B cell receptor signaling pathway (43)
Aspect: biological process
Evidence codes: IBA biological aspect of ancestor; IDA direct assay; IEA electronic annotation; IMP mutant phenotype; ISO sequence orthology; ISS sequence or structural similarity

Genes annotated directly (5):
- Bcar1 (breast cancer anti-estrogen resistance 1): involved in, ISS; ISO
- Cd19 (CD19 antigen): involved in, ISS; ISO
- Lax1 (lymphocyte transmembrane adaptor 1): acts upstream of or within, IMP PMID:15843560 | involved in, IBA
- Sh2b2 (SH2B adaptor protein 2): acts upstream of or within, IDA (occurs in B cell) PMID:10872802
- Syk (spleen tyrosine kinase): involved in, IEA

Further genes annotated to more specific terms (147):
- Abl1 (Abl proto-oncogene 1, non-receptor tyrosine kinase)
- Arpp21 (cyclic AMP-regulated phosphoprotein, 21)
- Bax (BCL2-associated X protein)
- Bcl10 (B cell leukemia/lymphoma 10)
- Bcl2 (B cell leukemia/lymphoma 2)
- Bcl2a1d (B cell leukemia/lymphoma 2 related protein A1d)
- Blk (Blk proto-oncogene, Src family tyrosine kinase)
- Blnk (B cell linker)
- Bmx (BMX non-receptor tyrosine kinase)
- Braf (B-Raf proto-oncogene, serine/threonine kinase)
- Btk (Bruton agammaglobulinemia tyrosine kinase)
- Btn1a1 (butyrophilin, subfamily 1, member A1)
- Btn2a2 (butyrophilin, subfamily 2, member A2)
- Btnl1 (butyrophilin-like 1)
- Btnl10 (butyrophilin-like 10)
- Btnl12 (butyrophilin-like 12)
- Btnl2 (butyrophilin-like 2)
- Btnl4 (butyrophilin-like 4)
- Btnl6 (butyrophilin-like 6)
- Btnl9 (butyrophilin-like 9)
- Btrc (beta-transducin repeat containing protein)
- Cacnb3 (calcium channel, voltage-dependent, beta 3 subunit)
- Cacnb4 (calcium channel, voltage-dependent, beta 4 subunit)
- Carmil2 (capping protein regulator and myosin 1 linker 2)
- Cblb (Cbl proto-oncogene b)
- Cd247 (CD247 antigen)
- Cd276 (CD276 antigen)
- Cd28 (CD28 antigen)
- Cd2ap (CD2-associated protein)
- Cd38 (CD38 antigen)
- Cd3d (CD3 antigen, delta polypeptide)
- Cd3e (CD3 antigen, epsilon polypeptide)
- Cd3g (CD3 antigen, gamma polypeptide)
- Cd4 (CD4 antigen)
- Cd53 (CD53 antigen)
- Cd79a (CD79A antigen (immunoglobulin-associated alpha))
- Cd79b (CD79B antigen)
- Cd8a (CD8 subunit alpha)
- Clec2d (C-type lectin domain family 2, member d)
- Clec2e (C-type lectin domain family 2, member e)
- Clec2f (C-type lectin domain family 2, member f)
- Clec2g (C-type lectin domain family 2, member g)
- Clec2h (C-type lectin domain family 2, member h)
- Clec2i (C-type lectin domain family 2, member i)
- Crkl (Crk like proto-oncogene, adaptor protein)
- Ctla4 (cytotoxic T-lymphocyte-associated protein 4)
- Cyrib (CYFIP related Rac1 interactor B)
- Dennd1b (DENN domain containing 1B)
- Dusp22 (dual specificity phosphatase 22)
- Eif2b1 (eukaryotic translation initiation factor 2B, subunit alpha)
- Eif2b2 (eukaryotic translation initiation factor 2B, subunit 2 beta)
- Eif2b3 (eukaryotic translation initiation factor 2B, subunit 3)
- Eif2b4 (eukaryotic translation initiation factor 2B, subunit 4 delta)
- Eif2b5 (eukaryotic translation initiation factor 2B, subunit 5 epsilon)
- Ermap (erythroblast membrane-associated protein)
- Fcho1 (FCH domain only 1)
- Fosl2 (fos-like antigen 2)
- Foxp3 (forkhead box P3)
- Fyb1 (FYN binding protein 1)
- Fyb2 (FYN binding protein 2)
- Fyn (Fyn proto-oncogene, Src family tyrosine kinase)
- Gata3 (GATA binding protein 3)
- Grb2 (growth factor receptor bound protein 2)
- Hras (Hras proto-oncogene, GTPase)
- Icosl (icos ligand)
- Ifng (interferon gamma)
- Ighe (Immunoglobulin heavy constant epsilon)
- Ighm (immunoglobulin heavy constant mu)
- Itk (IL2 inducible T cell kinase)
- Itpripl1 (inositol 1,4,5-triphosphate receptor interacting protein-like 1)
- Khdrbs1 (KH domain containing, RNA binding, signal transduction associated 1)
- Klhl6 (kelch-like 6)
- Lat (linker for activation of T cells)
- Lat2 (linker for activation of T cells family, member 2)
- Lck (lck proto-oncogene, Src family tyrosine kinase)
- Lcp2 (lymphocyte cytosolic protein 2)
- Lime1 (Lck interacting transmembrane adaptor 1)
- Lyn (Lyn proto-oncogene, Src family tyrosine kinase)
- Malt1 (MALT1 paracaspase)
- Mapk1 (mitogen-activated protein kinase 1)
- Mef2c (myocyte enhancer factor 2C)
- Mog (myelin oligodendrocyte glycoprotein)
- Ms4a1 (membrane-spanning 4-domains, subfamily A, member 1)
- Nck1 (non-catalytic region of tyrosine kinase adaptor protein 1)
- Nckap1l (NCK associated protein 1 like)
- Nfam1 (Nfat activating molecule with ITAM motif 1)
- Nfatc2 (nuclear factor of activated T cells, cytoplasmic, calcineurin dependent 2)
- Nfkb1 (nuclear factor of kappa light polypeptide gene enhancer in B cells 1, p105)
- Nfkbia (nuclear factor of kappa light polypeptide gene enhancer in B cells inhibitor, alpha)
- Nfkbid (nuclear factor of kappa light polypeptide gene enhancer in B cells inhibitor, delta)
- Nfkbiz (nuclear factor of kappa light polypeptide gene enhancer in B cells inhibitor, zeta)
- Nras (Nras proto-oncogene, GTPase)
- Pde4b (phosphodiesterase 4B, cAMP specific)
- Pde4d (phosphodiesterase 4D, cAMP specific)
- Plcg1 (phospholipase C, gamma 1)
- Plcg2 (phospholipase C, gamma 2)
- Plekha1 (pleckstrin homology domain containing A1)
- Pram1 (PML-RAR alpha-regulated adaptor molecule 1)
- Prkcb (protein kinase C, beta)
- Prkd2 (protein kinase D2)
- Psen1 (presenilin 1)
- Psen2 (presenilin 2)
- Ptpn22 (protein tyrosine phosphatase, non-receptor type 22 (lymphoid))
- Ptpn6 (protein tyrosine phosphatase, non-receptor type 6)
- Ptprc (protein tyrosine phosphatase receptor type C)
- Rbck1 (RanBP-type and C3HC4-type zinc finger containing 1)
- Rc3h1 (RING CCCH (C3H) domains 1)
- Rc3h2 (ring finger and CCCH-type zinc finger domains 2)
- Rftn1 (raftlin lipid raft linker 1)
- Ripk2 (receptor (TNFRSF)-interacting serine-threonine kinase 2)
- Rnf31 (ring finger protein 31)
- Shb (src homology 2 domain-containing transforming protein B)
- Shc1 (src homology 2 domain-containing transforming protein C1)
- Siva1 (SIVA1, apoptosis-inducing factor)
- Skap1 (src family associated phosphoprotein 1)
- Skint1 (selection and upkeep of intraepithelial T cells 1)
- Skint10 (selection and upkeep of intraepithelial T cells 10)
- Skint11 (selection and upkeep of intraepithelial T cells 11)
- Skint2 (selection and upkeep of intraepithelial T cells 2)
- Skint3 (selection and upkeep of intraepithelial T cells 3)
- Skint4 (selection and upkeep of intraepithelial T cells 4)
- Skint5 (selection and upkeep of intraepithelial T cells 5)
- Skint6 (selection and upkeep of intraepithelial T cells 6)
- Skint7 (selection and upkeep of intraepithelial T cells 7)
- Skint8 (selection and upkeep of intraepithelial T cells 8)
- Skint9 (selection and upkeep of intraepithelial T cells 9)
- Slc39a6 (solute carrier family 39 (metal ion transporter), member 6)
- Sos1 (SOS Ras/Rac guanine nucleotide exchange factor 1)
- Sppl3 (signal peptide peptidase 3)
- Stk11 (serine/threonine kinase 11)
- Stoml2 (stomatin (Epb7.2)-like 2)
- Tec (tec protein tyrosine kinase)
- Themis (thymocyte selection associated)
- Themis2 (thymocyte selection associated family member 2)
- Themis3 (thymocyte selection associated family member 3)
- Thy1 (thymus cell antigen 1, theta)
- Tnfrsf21 (tumor necrosis factor receptor superfamily, member 21)
- Traf6 (TNF receptor-associated factor 6)
- Txk (TXK tyrosine kinase)
- Ube2n (ubiquitin-conjugating enzyme E2N)
- Ubr2 (ubiquitin protein ligase E3 component n-recognin 2)
- Vav3 (vav guanine nucleotide exchange factor 3)
- Vtcn1 (V-set domain containing T cell activation inhibitor 1)
- Wnk1 (WNK lysine deficient protein kinase 1)
- Zap70 (zeta-chain (TCR) associated protein kinase)
- Zc3h12a (zinc finger CCCH type containing 12A)
- Zfp683 (zinc finger protein 683)
